# TPM2

Organism: Homo sapiens
Source: Harmonizome dataset Pathway Commons Protein-Protein Interactions
Set type: interacting protein
Association: protein-protein associations from low-throughput or high-throughput protein-protein interaction data
Measurement: association by data aggregation

tropomyosin 2 (beta). This gene encodes beta-tropomyosin, a member of the actin filament binding protein family, and mainly expressed in slow, type 1 muscle fibers. Mutations in this gene can alter the expression of other sarcomeric tropomyosin proteins, and cause cap disease, nemaline myopathy and distal arthrogryposis syndromes. Alternatively spliced transcript variants encoding different isoforms have been found for this gene.[provided by RefSeq, Mar 2009] (NCBI Entrez Gene Database, 7169)

Genes (369):
ABLIM1, ABLIM3, ACTA1, ACTB, ACTC1, ACTG1, ACTG2, ACTN1, ACTN4, ACTR2, ACTR3, AHCYL1, AKT1, ANXA2, ANXA6, AP2A1, AP2B1, AP2M1, AP2S1, ARPC1A, ARPC2, ARPC3, ARPC4, ARPC5, ATAD3A,
ATP2B1, ATP2B2, ATP2B3, ATP2B4, ATP5F1A, BCLAF1, C1QBP, CACNA1A, CACNA1B, CACNA1C, CACNA1D, CACNA1E, CACNA2D2, CACNA2D3, CACNB1, CACNB2, CACNB3, CACNB4, CACNG2, CACNG4, CAMK2D, CAPZA2, CAPZB, CATSPER1, CATSPER2,
CATSPER3, CATSPER4, CATSPERB, CATSPERD, CATSPERG, CBLB, CBR1, CCM2L, CD59, CFL1, CFL2, CLIC2, CNGA1, CNGB1, COG5, COG7, CORO1B, CORO1C, CPSF7, CTTN, DAPK3, DBN1, DDB1, DDX39B, DDX3X,
DDX46, DDX5, DDX6, DHX9, DLD, DLST, DNAJA2, DSN1, DST, DSTN, DUT, DYNC1H1, DYNLL1, EDEM3, EDIL3, EEF1A1, EEF1G, EEF2, EGFR, EIF4A1, EIF4A3, EIF4B, EPB41, EPPK1, EPS15,
EPS15L1, EXOC3, EXOC4, FKBP1B, FLII, FLNA, FLNB, FOLR1, FSCN1, FUS, GANAB, GMFB, GNAI2, GNG12, GRB2, GRK2, GRWD1, GSN, GSTM1, GSTM3, GSTP1, H2AC19, H2BC9, H3C2, H4C6,
HADHB, HECTD1, HMGB1, HNRNPA1, HNRNPA2B1, HNRNPF, HNRNPH1, HNRNPH2, HNRNPK, HNRNPU, HSBP1, HSF1, HSF2, HSP90AB1, HSPA1L, HSPA5, HSPA8, HSPA9, HSPB1, HSPD1, HTR3A, HTR3B, HTR3C, HTR3D, HTRA1,
ILF3, IMPDH2, IPO7, IQGAP1, ITPR1, ITPR2, ITPR3, JUN, KIFC3, KNL1, KRT17, KRT18, KRT7, KRT8, LIMA1, LMNA, LMO7, LRRFIP2, LRRK2, LUC7L2, LUZP1, MAST2, MATR3, MCC, MCOLN1,
MCOLN2, MCOLN3, MISP, MPRIP, MYC, MYH10, MYH14, MYH9, MYL12A, MYL6, MYO18A, MYO1A, MYO1B, MYO1C, MYO3B, MYO6, NACA4P, NDC80, NDE1, NDEL1, NEXN, NONO, NPM1, NUCLEOLIN, NUF2,
OGT, ORAI1, P2RX1, PABPC1, PAFAH1B1, PAFAH1B2, PAFAH1B3, PAWR, PCMT1, PDCD6, PDLIM7, PHGDH, PIK3CG, PKM, PLEC, PLS3, PMF1, POC1A, POC1B, PPIA, PPP1CA, PPP1CB, PPP1R12A, PPP1R18, PPP1R9B,
PPP3CA, PPP6R3, PRDX1, PRKCSH, PRKDC, PRMT5, PTBP1, PTMS, PTPN11, PYGM, RACGAP1, RAI14, RBBP7, RCC2, RPA1, RPA2, RPA3, RPL10, RPL12, RPL18, RPL18A, RPL21, RPL23, RPL23A, RPL24,
RPL26, RPL27, RPL27A, RPL3, RPL30, RPL31, RPL35A, RPL36, RPL4, RPL7, RPLP2, RPS11, RPS13, RPS14, RPS15A, RPS16, RPS18, RPS20, RPS23, RPS25, RPS26, RPS28, RPS3, RPS3A, RPS5,
RPS8, RPS9, RRAD, RUVBL1, RUVBL2, RYR1, RYR2, RYR3, S100A2, S100A4, S100A6, SAFB2, SCIN, SERBP1, SERPINH1, SF3B2, SHC1, SHMT2, SKIL, SLC25A3, SLC25A4, SMARCA5, SMU1, SNAPIN, SNRPD2,
SOS1, SP1, SPC24, SPECC1, SPECC1L, SPTAN1, SPTBN1, SQSTM1, SRI, SRP14, SRP9, SRSF10, SRXN1, SSBP1, STAM, STIM1, STMN1, STOM, SULT1A1, SVIL, SYNPO, TACC3, TAF15, TAOK2, THAP11,
THRAP3, TMOD3, TPCN1, TPCN2, TPM1, TPM3, TPM4, TRDN, TRHDE, TRPA1, TRPC1, TRPC3, TRPC4, TRPC4AP, TRPC5, TRPC6, TRPC7, TRPM1, TRPM2, TRPM3, TRPM6, TRPM7, TRPM8, TRPV1, TRPV2,
TRPV3, TRPV4, TRPV5, TRPV6, TUBA1B, TUBA4A, TUBB, TUBB3, TUBB4B, TUFM, UACA, UBB, UBC, UGDH, VAV2, VAV3, VIM, WDR1, XRCC6

Link: http://www.ncbi.nlm.nih.gov/gene/7169
